Set: Mitral Valve Stenosis
Species: Homo sapiens
Database: Enrichr library DisGeNET
Set type: genes associated with a disease
Resource: https://www.disgenet.org

Genes (74):
LAG3, GRM8, CHI3L1, TNFRSF1A, HLA-DPB1, IFNAR2, SELPLG, CD14, SERPINA1, ABCC6, NOTCH1, IL17A, ZNF148, CRP, IL17D, BDKRB1, LBR, IL1B, MIR200A, COMT, HCCS, NPPB, BUB1B, MIR21, TP73,
CHST3, TRBV20OR9-2, PTPN2, BFAR, MX1, MIR155, FBN1, C3, PTX3, IFNG, LAMC2, LIF, CISH, NR1H4, ERV3-1, IL27, CSF2, HLA-DRB1, MIF, TNFRSF11B, ADRB2, APLNR, MYT1, CD24, SYN3,
PLD1, MCTP2, CIITA, MBP, LZTR1, IL1A, PEPD, HLA-DQA1, TNF, ARHGAP24, ADAMTSL2, NPHS1, HLA-DRB5, CCL2, IFNAR1, HMOX1, IFNB1, FOXP3, MYDGF, IL2RA, IL10, GRM4, IL1RN, VEGFA
